vasculature of testis
Mus musculus, Alliance of Genome Resources curated wild-type expression

Identifier: EMAPA:29603
Parent terms: part of testis
Child terms with annotated genes: coelomic vessel (18); interstitial vessel (10)
Aspect: anatomical structure

Genes expressed here (7):
- Acta2 (actin alpha 2, smooth muscle, aorta): (TS28, immunohistochemistry) PMID:35317954
- Egfl7 (EGF-like domain 7): (TS28, RNA in situ) PMID:18556249
- Gata2 (GATA binding protein 2): (TS28, knock-in reporter) PMID:16461905
- Krt18 (keratin 18): (TS28, RT-PCR) PMID:9810706
- Krt8 (keratin 8): (TS28, RT-PCR) PMID:9810706
- Myh11 (myosin, heavy polypeptide 11, smooth muscle): (TS28, RNA in situ) PMID:17452023; (TS28, RNA in situ)
- Pdcd10 (programmed cell death 10): (TS28, immunohistochemistry) PMID:26386873

Further genes annotated to more specific terms (19):
- Met (met proto-oncogene, receptor tyrosine kinase)
- Trpc3 (transient receptor potential cation channel, subfamily C, member 3)
- Htra1 (HtrA serine peptidase 1)
- Myl9 (myosin, light polypeptide 9, regulatory)
- Kdr (kinase insert domain protein receptor)
- Foxs1 (forkhead box S1)
- Pecam1 (platelet/endothelial cell adhesion molecule 1)
- Hspg2 (perlecan (heparan sulfate proteoglycan 2))
- Prss23 (serine protease 23)
- Tmem255a (transmembrane protein 255A)
- Tmem100 (transmembrane protein 100)
- Efna1 (ephrin A1)
- Fbn1 (fibrillin 1)
- Maf (MAF bZIP transcription factor)
- Hbb-bh1 (hemoglobin Z, beta-like embryonic chain)
- Klhl4 (kelch-like 4)
- Dkk1 (dickkopf WNT signaling pathway inhibitor 1)
- Tgfbr3 (transforming growth factor, beta receptor III)
- Cldn5 (claudin 5)
